Organism: Danio rerio
Source: Alliance of Genome Resources disease annotations
Evidence codes: IEA electronic annotation

Associated genes (1):
- dicer1 (dicer 1, ribonuclease III): implicated via orthology, IEA based on DICER1 (Hsa)

Disease: nephroma
A kidney benign neoplasm that is located in the kidney cortex.
Identifier: DOID:0080615
Synonyms: benign nephroma
Parent terms: is a kidney cortex disease; is a kidney benign neoplasm
